Cell type: T follicular helper(Tfh) cell, Bone marrow
Species: Mus musculus
Database: CellMarker 2.0
Cell Ontology: CL:0002038
Papers: Single-cell lineage mapping of a diverse virus-specific naive CD35 T cell repertoire. The Journal of experimental medicine 2020 (PMID 33201171)
Tissue: Bone marrow
Condition: normal

Marker genes (6):
- Bcl6 (B cell leukemia/lymphoma 6): experiment (PMID 33201171)
- Pdcd1 (programmed cell death 1): experiment (PMID 33201171)
- Cxcr5 (C-X-C motif chemokine receptor 5): experiment (PMID 33201171)
- Icos (inducible T cell co-stimulator): experiment (PMID 33201171)
- Il21 (interleukin 21): experiment (PMID 33201171)
- Il4 (interleukin 4): experiment (PMID 33201171)
